GSC-DT (GSC divergent transcript)
Homo sapiens, LncTarD

Positively regulated targets (1):
- BMI1 (BMI1 proto-oncogene, polycomb ring finger): Atherosclerosis, ceRNA(miR-134), cell growth(+);cell migration(+);PI3K/AKT signaling pathway(+); PMID 30158376
